ITP biosynthetic process
Rattus norvegicus, Gene Ontology annotations

The chemical reactions and pathways resulting in the formation of ITP, inosine triphosphate.

Identifier: GO:0046042
Synonyms: ITP anabolism; ITP biosynthesis; ITP formation; ITP synthesis
Parent terms: is a nucleoside triphosphate biosynthetic process; is a purine ribonucleotide biosynthetic process; is a purine ribonucleoside triphosphate biosynthetic process; is a ITP metabolic process
Aspect: biological process
Evidence codes: ISO sequence orthology; ISS sequence or structural similarity

Genes annotated directly (2):
- Nme1 (NME/NM23 nucleoside diphosphate kinase 1): involved in, ISS; ISO
- Nme2 (NME/NM23 nucleoside diphosphate kinase 2): involved in, ISO
